Transcription factor: SOHLH2 (spermatogenesis and oogenesis specific basic helix-loop-helix 2)
Species: Homo sapiens
Database: ChEA3 tissue library, ovary
Content: genes co-expressed with the factor in samples of this tissue

Co-expressed genes (300):
TINAG, GNAT3, PIK3C2G, SUGT1P1, OR8G5, CNTNAP3P2, CARD18, GABRG2, OR6C70, GPC5, RP11-974F13.1, LIPM, GSTA7P, ABCA12, CDH12P2, UGT2B11, TNNI3K, ARHGEF33, PDE6C, NPIPB9, PZP2P, PLPPR1, SLC9C1, OR8A1, TMPRSS11F,
CCDC196, RP11-533F5.2, CAPN11, TMIGD1, FBXO47, GTF2IP3, DAZL, FMR1NB, SLCO6A1, PPIAL4E, OR4A47, UGT2B28, GSTA12P, NBPF6, SPDYE22P, ZP2, GABRR3, PLCZ1, AC243790.1, LYLDT1, OR6C2, AMBN, OR4F2P, IL22, YIPF7,
DEFB109B, SAXO1, DPPA3P2, OR8B12, SPATA31D3, FRMPD2B, OVOS2P, OR4F17, OR6C4, SLC15A5, RP11-294C11.11, ADAM7, UOX, ASIC5, NF1P1, DEFB108A, AC004980.8, GYPE, GSTA6P, OR4F4, OR6C3, RIT2, CPA6, LACRT, AC104389.32,
OR10J1, GPRC6A, CH17-264B6.4, WFDC3, SLC10A5, RP3-401D24.1, SI, OR56A3, NXPH1, SLC25A31, C9orf43, LRIT3, OR51G1, ASAH2, OR14C36, TMCO5A, SPINT4, OR4X1, OR4H12P, WFDC9, PLSCR5, TAS2R8, TPTE2, OR10A5, OR6K4P,
OR52J3, NF1P2, RP11-526D8.7, OR4F21, PRAMEF4, FABP12, POTEB2, AC109829.1, TARDBPP2, RP13-157F18.2, STRCP1, IFNA4, OR2T33, OR52B2, FRMD7, SLC9B1P4, OR10W1, OR2T6, HSF5, CPO, CAPZA3, OR13C5, OR10K1, OR4F3, TSBP1,
RP11-481N16.1, BMX, OR10J3, MUC7, DEFB108D, RP11-652G5.2, OR4C10P, ERVV-1, OR52E2, SULT1C3, IGKV1OR1-1, OR4K11P, MYO1H, CYLC1, OR52N1, FABP9, DEFB109A, OR4K13, PSG11, OR2T2, TAS2R16, GLT6D1, RP11-758G22.2, OR1L4, SPANXN4,
OR2M3, RP11-294C11.1, RP11-1396O13.14, MORC1, DDX4, MUC17, FAM106C, MAGEA2B, TOPAZ1, OR2AK2, GOLGA8DP, RP11-45D17.1, UBTFL5, TRIM53CP, OR10J4, OR12D1, SPANXN3, UGT2B25P, OR52D1, RP11-294C11.8, OR4C13, SEMG1, ZC2HC1B, IGKV1OR2-118, IL36B,
OR4K8P, OR52B4, MROH9, OR4F7P, BMS1P10, OR52A5, OR51D1, OR4C5, API5P2, CHRNA9, AC068279.3, ADGRG4, KRTAP21-1, CH17-13I23.1, OR2T4, PTPN20CP, KIR3DL1, OR2T5, LGALS16, RP11-119D9.4, ATP13A5, ELSPBP1, MCF2, KRABD5P1, IFNA10,
OR10Z1, TRIM75, CTD-2132H18.5, OR10K2, REXO1L2P, GPR139, DEFB121, AC079395.1, OR52I2, CNTNAP5, ENTHD1, LALBA, SPMIP7, ABBA01000934.1, GOLGA8F, RFX6, CFAP141, DEFB115, MTCO3P23, OR52B1P, WDR64, CC2D2B, OVCH1, PTPN20, TPTE,
RP4-614C10.4, POTEB, RGPD8, RP11-626K17.5, CABS1, LRRC72, OR2M1P, OR2T3, SDR16C6P, OR52E6, SSU72L3, RP11-358N4.6, TCP11X3P, OR56B2, AC093616.4, OR2M4, DEFB106B, OR6C75, OR4Q3, RP11-163O19.10, SPATA31D4, DNASE2B, C18orf63, ANKRD31, PRAMEF33,
ZNF72BP, SLC9B1P3, RHAG, OR5K3, DEFB128, RP11-403I13.4, RP11-72M10.2, ADH5P4, ZNF658B, TAS2R7, OR2H1, BMS1P3, OR10J5, PRAMEF25, AC006548.19, OR10A4, ANKFN1, CT55, TNP1, NBPF25P, SPZ1, OR56A5, ZNF705B, OR1B1, ADAD1,
ANKRD20A1, TRIM51G, HNRNPA3P4, BPIFC, OR4M1, ZNF705CP, DEFB105B, PSG7, REG1B, ZNF705EP, TCP11X1, GUCY2F, PPP1R3A, DEFB107B, OTOL1, ANKRD20A4P, FOXD4L5, NPSR1, UGT2B24P, RP11-144A16.3, RP11-294C11.9, RGPD3, TRIM64C, C2orf78, CASP1P2
